pyrimidine nucleobase catabolic process
Drosophila melanogaster, Gene Ontology annotations

The chemical reactions and pathways resulting in the breakdown of pyrimidine nucleobases, 1,3-diazine, organic nitrogenous bases.

Identifier: GO:0006208
Synonyms: pyrimidine base breakdown; pyrimidine base catabolic process; pyrimidine base catabolism; pyrimidine base degradation
Parent terms: is a pyrimidine nucleobase metabolic process; is a nucleobase catabolic process; is a pyrimidine-containing compound catabolic process
Child terms with annotated genes: thymine catabolic process (2); uracil catabolic process (2)
Aspect: biological process
Evidence codes: IBA biological aspect of ancestor; IEA electronic annotation; IGI genetic interaction

Genes annotated directly (3):
- CRMP (Collapsin Response Mediator Protein): involved in, IGI with r PMID:16361227; IBA; IEA
- pyd3 (pyd3): involved in, IGI with r PMID:16361227
- su(r) (suppressor of rudimentary): involved in, IGI with r PMID:16361227

Further genes annotated to more specific terms (2):
b CG17896
